Cell type: Hepatic stellate cell, Fetal liver
Species: Homo sapiens
Database: CellMarker 2.0
Cell Ontology: CL:0000632
Papers: Comparative analysis of cell lineage differentiation during hepatogenesis in humans and mice at the single-cell transcriptome level. Cell research 2020 (PMID 32690901)
Tissue: Fetal liver
Condition: normal

Marker genes (2):
- DCN (decorin): experiment (PMID 32690901)
- HGF (hepatocyte growth factor): experiment (PMID 32690901)
